Organism: Homo sapiens
Source: Enrichr library Rummagene kinases
Set type: gene sets mined from supplementary tables of open-access papers
Resource: https://rummagene.com/

Genes (59):
AGPAT5, ARRDC1, CANT1, CD300LF, CDCA8, CENPI, CENPL, CFAP99, CKAP2, CLBA1, CNIH2, CXCR4, DDIAS, DHCR7, DNAH8, DPP3, EZR, FAM110A, FANCD2, FCGR3A, FCGR3B, GAPDH, GPR84, H4C1, H4C11,
H4C12, H4C13, H4C14, H4C15, H4C16, H4C2, H4C3, H4C4, H4C5, H4C6, H4C8, H4C9, LEF1, LRFN3, MIF, MMP9, NEIL3, NETO2, NME1, PLXNC1, PPP1CA, PTPRCAP, RCC2, REEP4, SDC4,
SF3B4, SLC4A2, SMC4, SMPX, SPAG1, TREM2, UBE2Z, VANGL1, XRCC2

Gene list: PMC9013323-13577 2022 685 MOESM9 ESM.docx-8-STK26 STK26
Study: PMC9013323
